Organism: Sus scrofa
Source: Gene Ontology annotations
Aspect: biological process
Evidence codes: IBA biological aspect of ancestor; IEA electronic annotation

Genes annotated directly (4):
- BOP1 (BOP1 ribosomal biogenesis factor): involved in, IBA; IEA
- PES1 (pescadillo ribosomal biogenesis factor 1): involved in, IBA; IEA
- RPL35 (ribosomal protein L35): involved in, IEA; IBA
- WDR12 (WD repeat domain 12): involved in, IBA; IEA

Genes annotated directly: involved in, IBA (16):
- FTSJ3 (FtsJ RNA 2'-O-methyltransferase 3)
- RPL7L1 (ribosomal protein L7 like 1)
- ZNHIT3 (zinc finger HIT-type containing 3)
- ARID4B (AT-rich interaction domain 4B)
- DDX54 (DEAD-box helicase 54)
- ZNHIT6 (zinc finger HIT-type containing 6)
- MAK16 (MAK16 homolog)
- RPF2 (ribosome production factor 2 homolog)
- PPAN (peter pan homolog)
- NSA2 (NSA2 ribosome biogenesis factor)
- PAK1IP1 (PAK1 interacting protein 1)
- A0A8W4FC26
- RPL7 (ribosomal protein L7)
- DDX18 (DEAD-box helicase 18)
- TSR2 (TSR2 ribosome maturation factor)
- URB1 (URB1 ribosome biogenesis homolog)

Further genes annotated to more specific terms (3):
- A0A286ZYG1
- A0A287B0X4
- NOL9 (nucleolar protein 9)

GO term: maturation of LSU-rRNA from tricistronic rRNA transcript (SSU-rRNA, 5.8S rRNA, LSU-rRNA)
Any process involved in the maturation of a precursor Large SubUnit (LSU) ribosomal RNA (rRNA) molecule into a mature LSU-rRNA molecule from the pre-rRNA molecule originally produced as a tricistronic rRNA transcript that contains the Small Subunit (SSU) rRNA, 5.8S rRNA, and Large Subunit (LSU) in that order from 5' to 3' along the primary transcript.
Identifier: GO:0000463
Parent terms: is a maturation of LSU-rRNA
Child terms with annotated genes: cleavage in ITS2 between 5.8S rRNA and LSU-rRNA of tricistronic rRNA transcript (SSU-rRNA, 5.8S rRNA, LSU-rRNA) (4)
